GO term: neuroblast division in subventricular zone
Species: Bos taurus
Database: Gene Ontology annotations
Description: The division of neuroblasts in the subventricular zone of the forebrain. The interneuron precursors that these cells give rise to include adult olfactory bulb interneurons and migrate tangentially.
Identifier: GO:0021849
Parent terms: is a neuroblast division; part of cell proliferation in forebrain
Aspect: biological process
Evidence codes: IBA biological aspect of ancestor; IEA electronic annotation

Genes annotated directly (3):
- AKNA (AT-hook transcription factor): involved in, IBA; IEA
- NUMB (NUMB endocytic adaptor protein): involved in, IEA
- NUMBL (NUMB like endocytic adaptor protein): involved in, IEA
